Organism: Mus musculus
Source: singleCellBase
Tissue: NA

Markers, PMID 32075759 (1):
- Glul (glutamate-ammonia ligase)

Markers, PMID 32075759 (1):
Glul

Cell type: Mg, NA
Papers: STAT Signaling Modifies Ascl1 Chromatin Binding and Limits Neural Regeneration from Muller Glia in Adult Mouse Retina
